Organism: Homo sapiens
Source: Harmonizome dataset DepMap CRISPR Gene Dependency
Set type: cell line
Association: gene-cell line associations by sensitivity of cell line to gene knockdown
Measurement: relative cell proliferation

Genes (570):
TBL1X, GUCY1A2, HLA-DQB1, OPN1LW, TMEM128, FKBP1B, LNP1, SLC34A1, OLIG1, GGA2, LGI4, TRIM3, LY75, MAP4, HLA-G, B3GNT8, SLC41A2, SNTG2, ST6GAL1, ATRN, CNOT6, ZMAT3, VIM, SLCO1C1, NME7,
TMEM198, SIRAL2, ATP1A4, SLC5A6, GABRR2, ZRANB3, ICA1, KYAT1, CA5B, NUP62CL, GDF9, MARCKS, ITGBL1, TNKS, SOFU1, MYOZ3, NKG7, KCNMB4, PLSCR4, ZNF669, APBB2, TIMD4, KCNA1, PDIA2, VAMP4,
TBX15, CBLN2, ZNF174, LRRIQ3, SLC39A14, PDE6A, ZNF195, PTRH1, WDSUB1, DIPK1C, RESF1, LRRTM1, CD200R1L, MLNR, AJAP1, KALRN, TMCC3, CYTL1, B9D1, KLHDC7A, RBAK, LAMC1, ALKAL2, OR2M5, XK,
KRTAP6-1, FGF17, GPR88, RSPH4A, TAC4, KRTAP9-9, TMPRSS5, IGSF9B, D2HGDH, TESPA1, TRMT61B, MINDY3, NTPCR, BABAM1, OTOL1, SH2D1B, SPG11, ZIC4, WFDC1, OR10G7, TLX3, RAPGEF6, TTC38, CCR4, CFAP221,
SDCCAG8, CES2, GPR17, EPCIP, CALHM6, IL34, CDH19, KIAA0319L, FAM174B, ADAMTSL5, TRAM1L1, AMOTL1, VWC2L, NHERF4, CHAT, LCN9, RBBP9, TACSTD2, CCN2, PRKN, CAPG, CDC20B, SERPINA11, CREB3L2, PRPSAP2,
IL17RA, APOBEC3B, BCAR1, STARD4, TRIM35, INSC, MANBAL, RBFOX1, KRTAP13-4, EPM2AIP1, MCC, NFIC, KLK7, AKAP13, WNT5B, TNNI3K, GHDC, PON3, LRRC8E, PGGHG, TMEM185B, PREP, SOCS2, INHBA, OR10G4,
OLAH, HLA-DQA1, CDH18, HERC3, DERL1, CELA1, STK26, KCNH6, TFAP2D, OR10J1, PCNX2, FBN3, OR5AS1, TMEM186, NIM1K, CYLD, PTGR2, SYNPO2L, CNTNAP1, ALDH2, NPR3, AGL, ZNF528, MARCHF11, GPR180,
SLAIN2, SMARCA2, OR4K5, PRELID3A, LZTS2, OSR2, ERLEC1, CDH9, ADAM33, BICD1, NELL1, GRM1, SLCO5A1, AXDND1, HTR3A, HOXB9, BNIP3L, LPAR3, SEC24D, POMC, RHOG, MATN3, SOD3, CCR9, MANEAL,
RNF151, PTGER1, GRIA4, RASL12, TOB2, OPCML, NR1H4, MYO1B, SMIM3, YBX2, RS1, CCL20, HAGH, LECT2, CAPRIN2, CDR2L, FAM110A, RAET1E, LPAR1, WFDC12, WNT6, MOG, PLSCR2, HDGFL1, CLDND2,
ZNF709, ZSCAN10, HCRTR1, RTL6, OR2B3, PDE6B, FBXO15, HCAR1, HOXA6, SCUBE3, VAMP2, OR4L1, TACR1, TOMM20L, CDH24, FZR1, RGPD4, OR1Q1, TLR9, NPY5R, LBX1, PSENEN, TOLLIP, PMFBP1, DOK7,
SH3D19, NLRX1, POTEE, DCHS1, GPR146, INKA2, FANCD2OS, ZRANB1, TNS2, IGF2R, ARMCX4, SPMIP5, SCNN1B, PARP15, KCNRG, ZNF414, KRTAP22-2, COL9A3, ABCC11, TMPRSS6, RSU1, ROBO3, CA9, PPP3R2, ERO1B,
GAST, MEIOB, CXCL16, HTR2C, SETBP1, ISLR, C1QL3, OR4M1, LYPD6, TMEM244, USP53, SOCS3, DPYD, WSB2, PPP1R14C, KIF1B, CASP14, NICN1, TMEM200C, SDCBP2, CTRL, RASSF4, NTS, CTNND2, PARP3,
XKR8, GPC6, MANEA, RIMS2, PLB1, RPUSD1, MPDU1, IQCF2, ZZZ3, ZPBP2, SREK1IP1, TNFSF14, OR1C1, VPS4B, DEGS2, C1orf116, HIGD1B, NUCB1, E2F7, STAT5A, KBTBD6, STAC2, CEACAM3, KRTAP21-2, CA3,
SERTM1, WDR41, TMEM202, DES, ATP1B4, EIF4EBP1, KRTAP19-5, GYS2, RFC1, GLUD2, PTGIS, KCNQ2, FILIP1L, IHH, ZNF462, PDS5B, ABHD12, MOK, CNMD, SLC22A1, INPP5A, DLG5, KRTAP26-1, OR51M1, EBPL,
IDH2, MOSPD1, F2RL3, AGPAT4, SPMAP1, PCSK1, KMT5B, ARRDC2, VAMP1, TEK, NEBL, RNF167, SMIM20, OR2G2, PDIA5, SSTR3, LRAT, GIGYF1, TBC1D24, KIF3C, PHACTR3, GRIN3B, PDE4D, FAM47E, IL1RAPL1,
TGM7, FPR3, ADK, NXPH1, SOBP, ARSF, OR52W1, IFIT3, OR2T12, TSTD1, NWD2, GIMAP2, TLX1, SPTBN5, ASTE1, LY6G5B, KRTAP23-1, GIMAP7, SLC71A1, ARL13B, ATMIN, UTF1, FBXO27, SNX5, CMKLR2,
OR10H5, SPMIP6, ZNF441, OLFM1, ANG, CALHM5, SPATA19, UBN2, MTARC1, BDH2, TEX9, BOD1L2, KRTAP4-9, DCLK3, CHODL, POMGNT2, ADORA1, C19orf33, CDC25B, KCND3, SLC6A14, FAM120B, SHISA5, ACSBG2, DMD,
CAPN7, PLGRKT, ELMO2, TEAD1, KDR, RSRC2, SLC39A5, PHF8, PRKCH, MRO, CIMIP6, PSD, SLC2A10, ZNF536, SEL1L2, MMP26, VEGFA, AWAT1, TBPL1, GGACT, H3C11, MRTFB, PLCZ1, LRRTM3, WASHC3,
PCDHB14, LST1, CHRM2, TRHDE, SOWAHC, MS4A6E, RASL10B, AADACL3, HIPK3, VAT1L, OR56A3, GUCY2D, UBALD1, MAPRE1, CD28, NCOR2, SMYD1, APEX2, SCLY, KCNJ8, IDI1, EGLN1, KDM1A, ARL4D, ACE2,
FLRT3, PRR16, ZNF136, KLHL34, OR2M2, MFAP5, ZNF607, CLEC7A, BLID, ANXA11, TBX18, GPC2, ADGRB1, PTRHD1, PTGR1, RETREG1, MAEA, TIPARP, PON1, CDHR4, MTCL1, TMEM54, CLCN4, SYNJ2BP, CYP26A1,
ADGRG6, OR5H15, XCR1, PRXL2A, LDHAL6B, ACSL3, ST14, OR2G6, NSG2, SLC13A2, RC3H1, ADCY7, ZNF550, MTHFD1L, FAR2, NQO2, CALCB, FAM120C, ARPC5, IL16, PCDHA12, PSMB9, TLE2, DXO, PDPN,
LOX, MAN2A2, GREB1, CCDC70, LRATD1, UBXN2B, DPP3, PRNP, CRYGD, PDK3, ADGRD1, SULT6B1, JCAD, NRGN, PAX4, ZFP30, IFT56, HEPACAM, KLHL42, FICD, STARD6, OR5K3, PSTPIP1, KCND1, SLC22A2,
ZNF770, CGA, VMO1, OR1I1, KAT6B, BARX2, ELMOD2, PPARD, SLC18A2, VWDE, MCHR2, DHX57, TXNDC2, LRP1, CACNA1E, LYSET, CFHR2, SLC39A12, NDST4, GSDMA

Set: OV7
cell line derived from ovary (Cancer Cell Line Encyclopedia)
Link: https://depmap.org/portal/cell_line/ACH-000688
